Cell type: Neutrophil, Peripheral blood
Species: Mus musculus
Database: CellMarker 2.0
Cell Ontology: CL:0000775
Papers: Antigen-Presenting Cell-Like Neutrophils Foster T Cell Response in Hyperlipidemic Patients and Atherosclerotic Mice. Frontiers in immunology 2022 (PMID 35251050)
Tissue: Peripheral blood
Condition: normal

Marker genes (5):
- Cd80 (CD80 antigen): review (PMID 35251050)
- Cd86 (CD86 antigen): review (PMID 35251050)
- H2 (histocompatibility-2, MHC): review (PMID 35251050)
- Ly6g (lymphocyte antigen 6 family member G): review (PMID 35251050)
- Ptprc (protein tyrosine phosphatase receptor type C): review (PMID 35251050)
